Organism: Homo sapiens
Source: Harmonizome dataset DepMap CRISPR Gene Dependency
Set type: cell line
Association: gene-cell line associations by sensitivity of cell line to gene knockdown
Measurement: relative cell proliferation

Genes (200):
CYB561D2, HNF4G, TRIP11, CRB3, OR2M3, KLHL20, ATG2A, SMARCAL1, ATP1B1, PRKCI, MPI, PCDHA7, CDC50A, THAP7, GEN1, SPATA24, MYSM1, RAB3GAP1, PARD3, ORM2, PALS1, MAGEA1, KDM6A, RAB40A, CDH2,
PAX8, MBIP, CEP120, SLC1A5, FRG2B, BACH1, OR6A2, YIPF5, CLINT1, CEP44, RBPMS, ZMYND11, BTNL3, APEX2, PARD6B, PANK3, TP53BP2, OR13C4, OR1E1, CRIPT, ORM1, CIP2A, DOK3, GARIN3, MFF,
CEP295, KLF6, MDM4, MDC1, ARL4C, NHS, VCF2, RPL22L1, OR6C68, BHLHE40, TSC1, COG5, WRN, HTR3D, POLE4, MT1HL1, PSME3, HNF1B, HSBP1, SUSD4, COG6, STK11, DAXX, TPD52L3, SPMIP5,
OR4X1, EPHX1, CCDC121, ZFAND5, DENND1B, FHIP2A, PRDM7, CASP7, VAT1L, ZNF879, ZNF622, GRIA1, USP1, OXR1, NHSL3, OR13D1, ERMARD, CLEC4M, IER3IP1, BTBD7, DAZAP1, TBC1D30, COG7, TAPT1, FBXL6,
OR5M8, UGP2, PRR7, PAGE1, ITLN2, PPM1G, PPM1D, TSC2, NBN, KLHDC8A, CDK10, LYST, RAB3GAP2, CFDP1, RASGEF1C, CBX1, ZBTB8B, IL2, PATJ, PRDX1, PLA2G12B, MXD3, ATP2B2, AKR1B10, OR8K1,
KRT6B, CXorf58, ADRA1B, OR6C76, EXOG, LPA, NKAPD1, RDX, CTSO, PGM3, APIP, AOC1, CLTB, CENPO, TUBB4A, PARP1, GSTM4, ZNF285, CDK5, EGFR, TMEM276, KRTAP19-7, PCDHA9, KIR3DL2, MYL12A,
ELMO2, ATMIN, EVI5L, SCRT1, CASP3, GET4, ZCCHC17, RBFOX1, DAGLB, ADH5, IFT80, LRRN2, SSR3, OR13C3, DEK, SLC35A2, IFIT5, CLEC18A, MPEG1, PFKFB2, PRRC2C, ERCC6L, POLE3, DSCC1, CYREN,
OR5K3, C1orf52, SGMS1, MKRN1, PKN2, TSBP1, NUDT11, FRG2C, OR4M1, UGT1A3, KRTAP4-4, EVA1B, EDC3, FBXL5, GSTA1, CACYBP, CHTF18, C1D, HLA-B, TUBD1, AP3M1, KRTAP20-1, GABRA6, BRCA1, PSG8

Set: 769P
Renal Clear Cell Carcinoma cell line (Cancer Dependency Map)
Link: https://depmap.org/portal/cell_line/ACH-000411
